Organism: Rattus norvegicus
Source: miEAA, GO Annotations indirect mature

microRNAs (11):
- rno-let-7a-5p
- rno-let-7d-5p
- rno-let-7e-5p
- rno-miR-1-3p
- rno-miR-146a-5p
- rno-miR-18a-5p
- rno-miR-206-3p
- rno-miR-29a-3p
- rno-miR-29b-1-5p
- rno-miR-433-3p
- rno-miR-494-3p

microRNA set: intracellular iron ion homeostasis (GO:0006879)
